Organism: Homo sapiens
Source: MSigDB 2026.2.Hs, GO biological process

Members (6):
AMTN CFTR ENAM MMP20 ODAPH SLC4A2

Gene list: GOBP_REGULATION_OF_ENAMEL_MINERALIZATION
regulation of enamel mineralization
Exact source: GO:0070173
